# regulation of synaptic transmission, GABAergic (GO:0032228)

Organism: Rattus norvegicus
Source: miEAA, GO Annotations indirect mature

microRNAs (10):
rno-let-7a-5p, rno-miR-132-3p, rno-miR-144-3p, rno-miR-21-3p, rno-miR-21-5p, rno-miR-212-3p, rno-miR-216a-5p, rno-miR-26a-5p, rno-miR-26b-5p, rno-miR-351-5p
